rno-miR-24-1-5p
Rattus norvegicus, miRDB v6.0

Method: targets predicted by MirTarget, scored from 50 to 100; a score above 80 is most likely real

Predicted targets, score 80 to 90 (13):
Abcf3 C8h11orf52 Cald1 Cldn12 Ctf1 Erlin2 Gphn Hpgds Kcnip2 Nmur2 Srpk2 Ube2a Zbtb35

Predicted targets, score 90 to 100 (6):
- Pcdh9 (protocadherin 9)
- Pcmtd2 (protein-L-isoaspartate (D-aspartate) O-methyltransferase domain containing 2)
- Scaf11 (SR-related CTD-associated factor 11)
- Slc26a1 (solute carrier family 26 member 1)
- Thnsl2 (threonine synthase-like 2)
- Ube2d1 (ubiquitin-conjugating enzyme E2D 1)
